# restrictive dermopathy 1

Organism: Rattus norvegicus
Source: Rat Genome Database disease ontology annotations
Evidence codes: ISO sequence orthology

A restrictive dermopathy that has material basis in homozygous or compound heterozygous mutation in the ZMPSTE24 gene on chromosome 1p34.

Genes annotated directly (2):
- Lmna (lamin A/C): ISO from ClinVar PMID:10080180
- Zmpste24 (zinc metallopeptidase STE24): ISO from OMIM; ISO from ClinVar PMID:22718200

Identifier: DOID:0070369
Synonyms: lethal restrictive dermopathy 1; RSDM1
Parent terms: is a autosomal recessive disease; is a restrictive dermopathy
